MORCPR
Homo sapiens, Harmonizome dataset CCLE Cell Line Gene Mutation Profiles

Set type: cell line
Association: gene-cell line associations by mutation of gene in cell line
Measurement: gene mutation by hybrid capture sequencing

Genes (131):
AAK1 ABL2 ADAM17 ADAM28 ADGRG4 AKAP12 ALPK2 APC ATF2 ATP8B1 ATRX AXL BIRC6 CACNB2 CAMK1G CARD10 CARS1 CDH2 CDK11B CDK2 CEP43 CHD9 CLTCL1 CNTN5 CNTN6
CNTRL COQ8A CRKL CSF3 CSMD3 CTNNB1 CTSS CYFIP1 DDR2 DST DYRK1A EIF3A EIF4E EIF4EBP1 EP300 EPHA10 EPHA6 EPHB2 ERBB4 ETV1 EWSR1 EXT1 FMN2 FN1 GAS7
GRIA3 GUCY2C HERC2 HIF1A HNF1A HOXD10 HSP90B1 ILK IRAK3 ITGA10 ITGAV KAT6B KMT2C KRAS LCK LRRK1 LTK MAF MALT1 MAML3 MAP2K6 MAP3K1 MAP3K14 MAP3K4 MAPKBP1
MCM3AP-AS1 MECOM MMP8 MYH9 NCAM1 NEK3 NOVA1 NPR1 NR1H2 NRK NSD3 NUAK2 PALB2 PAX3 PCDH15 PDGFRA PGR PIK3C2G PIKFYVE PIP5KL1 PLK3 PMS1 PRKCA PRKDC PTPRC
PXDN RASGRF1 RECQL4 ROBO1 ROR2 RPS6KL1 SACS SMAD4 SMC2 STAT5A STK11 STK31 TBX22 TCF21 TLK1 TLR9 TMEM123 TNNI3K TOX3 TP53 TRIM33 TRIM36 TRPM6 TRRAP TSC1
TSSK1B TSSK2 TTN VEGFC WNK4 ZNF608
